Set: alachlor CTD 00000004
Species: Homo sapiens
Database: Enrichr library DSigDB
Set type: genes related to a drug: targets, kinase assay hits, perturbation signatures and literature links
Resource: http://tanlab.ucdenver.edu/DSigDB/DSigDBv1.0/

Genes (14):
CYP3A4 ESR1 AR NR1I2 PGR ABCB1 NR3C1 TDP1 CYP19A1 ACHE BCL2 CYP2B6 NFE2L2 PPARG
